Organism: Xenopus tropicalis
Source: Alliance of Genome Resources disease annotations
Evidence codes: IEA electronic annotation

Associated genes (1):
- gata1 (GATA binding protein 1): implicated via orthology, IEA based on GATA1 (Hsa)

Disease: X-linked dyserythropoietic anemia
An anemia characterized by early-onset anemia and bone marrow erythroid hypoplasia with variable neutropenia that has material basis in hemizygous splice-site mutation in the GATA1 gene on chromosome Xp11.23. This mutaion impairs expression of the long isoform of GATA1 but expression of a short form is seen.
Identifier: DOID:0112156
Synonyms: XLANP; X-linked anemia with/without neutropenia and/or platelet abnormalities; X-linked anemia with or without neutropenia and/or platelet abnormalities; X-linked dyserythropoietic anemia with abnormal platelets and neutropenia
Parent terms: is a X-linked recessive disease; is a neutropenia; is a blood platelet disease; is a anemia
